Compound: PD228522
Species: Homo sapiens
Database: Probes & Drugs

Targets (7):
- RORA (RAR related orphan receptor A): cellular pActivity 6.7
- NR1H3 (nuclear receptor subfamily 1 group H member 3): cellular pActivity 5.58
- NR1H4 (nuclear receptor subfamily 1 group H member 4): cellular pActivity 5.23
- RORB (RAR related orphan receptor B): cellular pActivity 5.39
- NR1I2 (nuclear receptor subfamily 1 group I member 2): cellular pActivity 6.03
- NR1H2 (nuclear receptor subfamily 1 group H member 2): cellular pActivity 5.42
- RORC (RAR related orphan receptor C): biochemical pActivity 7.37; cellular pActivity 5.48
